Notch signaling pathway
Homo sapiens, Harmonizome dataset PANTHER Pathways

A series of molecular signals initiated by the binding of an extracellular ligand to the receptor Notch on the surface of a target cell, and ending with regulation of a downstream cellular process, e.g. transcription. (Gene Ontology, GO_0007219)

Link: http://www.pantherdb.org/pathway/pathDetail.do?clsAccession=P00045
Set type: pathway
Association: protein-pathway associations from curated pathways
Measurement: association by literature curation

Genes (27):
- NOTCH1 (notch receptor 1)
- FBXW7 (F-box and WD repeat domain containing 7)
- NOTCH3 (notch receptor 3)
- NCOR2 (nuclear receptor corepressor 2)
- LNX1 (ligand of numb-protein X 1)
- POFUT1 (protein O-fucosyltransferase 1)
- PSEN1 (presenilin 1)
- ADAM17 (ADAM metallopeptidase domain 17)
- CIRSR (corepressor of RBPJ and splicing regulator)
- LNX2 (ligand of numb-protein X 2)
- NCSTN (nicastrin)
- JAG1 (jagged canonical Notch ligand 1)
- NUMB (NUMB endocytic adaptor protein)
- MFNG (MFNG O-fucosylpeptide 3-beta-N-acetylglucosaminyltransferase)
- NEURL1 (neuralized E3 ubiquitin protein ligase 1)
- DLL4 (delta like canonical Notch ligand 4)
- NOTCH2 (notch receptor 2)
- NOTCH4 (notch receptor 4)
- NEURL2 (neuralized E3 ubiquitin protein ligase 2)
- RBPJ (recombination signal binding protein for immunoglobulin kappa J region)
- RBPJL (recombination signal binding protein for immunoglobulin kappa J region like)
- LFNG (LFNG O-fucosylpeptide 3-beta-N-acetylglucosaminyltransferase)
- NEURL4 (neuralized E3 ubiquitin protein ligase 4)
- JAG2 (jagged canonical Notch ligand 2)
- MAML1 (mastermind like transcriptional coactivator 1)
- DLK1 (delta like non-canonical Notch ligand 1)
- DLL3 (delta like canonical Notch ligand 3)
